Organism: Homo sapiens
Source: ChEA3 tissue library, pancreas
Content: genes co-expressed with the factor in samples of this tissue

Co-expressed genes (300):
NUMB, STK38, PKP4, PARP4, USP32, INO80, STRN, PLEKHA2, ARAP2, DOCK5, LRCH1, ERBIN, BTN3A3, RBMS2, ARHGAP26, DIAPH1, PPP1R18, ELF4, TAF1, TET3, MAML2, ARNT, CRYBG1, SLC25A37, MTMR1,
DEF6, UBXN7, NUP50, RCOR1, GBP2, AGO4, STK39, UPF2, KLF3, FCHO2, MBOAT1, CARD6, REST, SLFN5, CNOT1, PICALM, ZNF609, ELK4, RAC2, CREBBP, SMCHD1, NAB1, MORC2, C22orf46P, SRGAP2D,
SMARCC1, GFI1, NCOA3, TUT7, NEK6, WIPF2, MYO18A, L3MBTL3, TOP1, WNK1, NBPF10, PTK2B, FCHSD2, CAST, PABPC1, YBX3, TMOD3, TRANK1, ATXN7L1, ASAP2, RASSF3, SH3D19, CTTNBP2NL, ARHGAP32, GIT2,
PARP14, DROSHA, DLST, IFI16, APOL3, TAF4, CAMKK2, MED1, TAF15, BAZ1A, STK10, TANC1, VAV1, DTX3L, KDM2A, CHD8, MED12, SAMHD1, NPEPPS, SYTL3, RASA2, RNF169, DNAJC21, ANKIB1, DDX42,
FRYL, PPP1R9B, ARHGEF2, PPFIBP1, CYTH1, SRCAP, NIN, SIN3A, FKBP15, KDM3B, SH3KBP1, TRIM25, PIK3CA, HK1, SLMAP, RABGAP1, TXNIP, NUP214, RALB, TRIM34, GBP3, CGNL1, STK4, NONOP2, ATF7IP,
STX6, GPSM3, TRIM14, NET1, ZNF217, IRAK3, FAM117B, ZNFX1, LITAF, SUPT6H, ZNF740, CTNND1, MYO1E, BAZ1B, RIN3, MAP3K1, DHX8, CNOT6, PROSER1, TFCP2, SAP130, RBL1, KANSL3, RASA3, IPO8,
CMTM1, CEP192, NFYA, EP400, STK17B, PRX, FOXO4, ITPRID2, DCAF7, MOB3A, CASP2, MAP3K5, UTRN, CASP8, MOB3C, C1orf115, SERTAD2, PTPN12, ZC3H13, RALGAPB, PRR5L, NDE1, CFP, ASXL2, BTN3A1,
INPP4B, EMSY, SLC38A1, BCL2, ARHGAP30, SPTLC2, CWF19L2, CARD8, APAF1, FAM111A, HIP1, TRIM38, AIF1L, AC090094.1, SPTAN1, RP11-438J1.1, SOS1, ARHGDIB, WASF2, FNBP1, TRIM5, PVRIG, MBTD1, ZSWIM6, NFATC3,
CWC22, TGFBR2, RGL4, ROCK1, RP11-177C12.1, CCDC88C, JDP2, PAK2, ARID2, RFX5, TLR4, MSN, NCF2, HCLS1, TRIM21, SEC14L1, SAMD9L, CDK12, NIPBL, KMT2D, TAOK3, SMC1A, HEATR6, NHERF2, SYK,
SEPTIN9, CILK1, SNTB1, PKN2, DNMBP, PHACTR4, TNFRSF10A, EVI2B, VWA8, UBAP2L, MYD88, SELL, B4GALT5, ANP32B, AL034550.1, CHST15, LRRC37A4P, TLE3, YLPM1, RASSF2, FMNL1, RGS19, IKZF2, UBE3B, DDX23,
FGD3, PATL1, HNRNPUL1, ZHX2, GIMAP2, TCF20, MYOF, RFFL, TTLL4, SLFN12, BMP2K, PRKX, RBL2, BAZ2A, CSK, MAP4, EZR, CEACAM3, INTS4, ATP11A, KAT6A, MDFIC, KLF2, PHF12, MAP3K3,
OSBPL3, EIF3A, RARG, IRF8, ESYT2, GTF3C2, NOP14, JADE2, PSEN1, CEP250, PIK3CG, EPB41, MTR, ARID1A, RP11-686D22.7, EEIG2, ZEB1, RHOF, PIGCP1, GNPTAB, WWP2, PTPN6, MRE11, SLFN11, BCL11B

Transcription factor: SP1 (Sp1 transcription factor)
